Gene list: Waist circumference 48 raw
Species: Homo sapiens
Database: Enrichr library UK Biobank GWAS v1
Set type: genes mapped to variants associated with a trait
Resource: https://www.ukbiobank.ac.uk/tag/gwas/

Genes (449):
PABPC4L, NFIL3, HOXC6, CRTC1, GIPC2, OPCML, ITSN2, MAML3, TRPS1, SNX11, DUSP6, PHACTR1, TDRD1, INSYN1, AR, GRID1, GPR52, CIRSR, PKD1, ANKRD11, AP3B1, ZFYVE1, CDC25A, PCDH18, H2BC5,
ZCCHC7, NIN, SDCCAG8, COX6A1, DDC, PTBP2, HIVEP1, MYO19, CPEB3, HUWE1, ANKRD31, BRINP3, KLC1, GPR26, GCKR, SPHKAP, BDNF, CCDC71, SGCZ, NFKB1, GNPDA2, AGBL2, DENND1A, EPB41L4B, FHIT,
DCC, IQSEC1, TOPAZ1, SLC16A2, EFNA5, TSNARE1, ILRUN, MLLT11, CYP17A1, AXIN1, YTHDF3, RTN4RL1, ZNF322, CGGBP1, KIT, AP3M1, EIF3CL, PRSS50, FZD8, SLIT2, COASY, SEC16B, PSMD9, KANSL1, LRRTM4,
NFAT5, IL12RB1, BBS1, A3GALT2, HINT1, MED13L, POM121C, AKT3, NPCDR1, SOS2, PSD4, MAST4, GAK, CEP120, DLG4, LCORL, ZBTB38, UBE2E3, PDE1C, ADCY3, RASGRF1, GBE1, PPL, TRIM27, OPTC,
NAALAD2, ZCCHC4, SKAP1, HNF4G, FAIM2, LRRC53, AK5, BPTF, LUZP1, DUSP13B, HAT1, TMEM18, RBMS1, SLC25A37, CRIM1, CADPS2, LRFN2, SLCO3A1, ZBTB7A, UBE3D, ZFP64, CD83, CDH13, CCNE1, RC3H1,
HACE1, CDK5RAP2, SEL1L, DPY19L3, MEF2C, JAKMIP3, CALB2, RNF144B, IRAK1BP1, NINL, DEFB112, ZFX, BCL11B, SP9, GPR61, ACSS1, TCEA3, CBLL2, AKAP6, MGMT, RIT2, DUSP7, UBXN7, SNX19, KLF16,
PDILT, KNTC1, SCAND3, NLGN1, SNRPC, HEY2, MACF1, CHFR, FHL2, PDE4C, MDGA2, LMO3, ANTXR2, METTL4, LMX1B, MSANTD1, CCND2, BMAL1, DMD, FREM1, PAX2, VIRMA, ULK4, KCND3, RERGL,
NPC1, ADK, BTD, ARPP21, IGF1R, ASXL3, SETD1B, MC3R, HR, HSD17B12, WNT3, ADGRL2, IGF2BP1, RHCG, STX1B, SRSF6, KRTAP4-9, SGO1, ZC3H4, SLC8A1, MED27, ARHGEF26, PPARD, PDE8B, TTLL11,
TRIP12, MACROD2, OR12D2, CRH, DIAPH3, ATP5MF-PTCD1, NECTIN2, IPO9, ZEB2, ZZEF1, BLTP3A, NANP, UPK3B, GRB14, PRRC2A, DOCK11, NEGR1, CDK6, ATAD5, MAGEE2, NDUFV1-DT, METTL15, DPYD, SYT14, KLHL21,
GADD45G, SDHA, KCNT2, UNC5C, MAP2K5, MEX3A, GPR151, ERICH2, CADPS, CDIN1, ADH1B, NRXN3, SYT16, PPP2R3A, ZIC3, ZFHX4, CACNA1C, FAM220A, PURG, TOM1L1, HTR1A, AUTS2, CAMTA1, FOXO3, GRIA1,
KDM2A, NSUN3, DMXL2, PRKD1, ARHGAP20, TLR4, TFAP2B, RBM26, TTC34, RELN, RMC1, CELF1, CCDC171, RSU1, CALCRL, PATJ, NIM1K, TMEM184B, FSTL5, EIF3C, FEZ2, NR2F1, SRSF1, TMEM151A, KCNK3,
ADGRB2, PMFBP1, LEKR1, GALK1, ANAPC4, EPHA3, HIVEP2, PSAT1, HGSNAT, PBX2, ETV5, KCNB2, TYMSOS, HMGB1, SCYL1, EXOC4, FIBCD1, HMGA1, OPRM1, BNC2, ICA1L, GALNT13, KRTAP4-16, LONRF2, ABHD17C,
PHF2, CCK, H2AC6, ETAA1, PARD3B, SIK3, RPTOR, ALPK1, BANK1, TRIM32, LRRC1, CRTAC1, ZNF280D, GNA12, SSR3, TAL1, ASIC2, ETS2, TRAF3, PRMT2IP, GATAD2A, NUDT12, MST1R, LMOD1, VPS11,
DLG2, SLC2A2, TMEM161B, ADPGK, XRCC3, ATP2A1, RSPO3, BMP8A, HAPSTR1, ZFHX3, GTF3A, FTO, RBPJ, POC5, ADAMTS10, OTOL1, UNC79, ST6GALNAC3, STXBP6, MSRA, ALCAM, CSMD2, CAMK1G, FPGT-TNNI3K, GMDS,
AGBL4, PPARG, FANCL, CADM2, TRIM66, GIPR, MAD1L1, CDH20, GCNT4, EDA2R, ALKAL2, HS6ST3, CITED2, SETD5, SMAD3, SHTN1, ATP2B1, CDH7, ERBB4, MLLT10, MMS22L, CXXC5, POU6F2, PA2G4, STAG1,
TNRC6A, MED23, ADCY9, WSCD2, SRSF9, CDH11, ANKRD28, NRAS, ZNHIT3, PDZRN4, FBXL17, PPM1K, KCNJ12, PCDH17, MTX3, DIDO1, RARB, NRXN1, TMEM219, FAF1, PTK2B, OLFM4, ARFGEF1, HIVEP3, C4orf33,
HOMEZ, RANBP17, ID4, CUTA, DACH2, RCC1L, MC4R, TMEM182, GATB, DNAJB4, PHF20, CPNE4, PRMT6, HAGHL, DNAJC27, MAGI2, CADM1, C12orf42, SCN2A, PKHD1, PARD3, PIK3C3, NHSL3, DAXX, KCNH2,
PCYT1A, PDE4B, MIB2, SSBP2, ARL15, AS3MT, AFF3, TTC12, CENPC, MPPED2, GNAT2, TAFA2, TEX10, ISL1, DCAF8L2, LINGO2, SLC30A10, LDLRAD4, NPIPB6, WNK1, COL24A1, PCSK1, UBTF, VEGFA
